olivopontocerebellar atrophy
Saccharomyces cerevisiae S288C, Alliance of Genome Resources disease annotations

A neurodegenerative disease that is characterized by progressive cerebellar ataxia, leading to clumsiness in body movements, veering from midline when walking, wide-based stance, and falls without signs of paralysis or weakness and has material basis in expansion of CAG triplet repeats (glutamine) resulting in degeneration of neuron in the cerebellum, pons and inferior olives.

Identifier: DOID:14784
Synonyms: Dejerine Thomas syndrome; familial olivopontocerebellar atrophies; Familial Olivopontocerebellar Atrophy; Idiopathic Olivopontocerebellar Atrophies; Idiopathic Olivopontocerebellar Atrophy; Inherited Olivopontocerebellar Atrophies
Parent terms: is a neurodegenerative disease; is a multiple system atrophy; is a primary cerebellar degeneration
Child terms with annotated genes: spinocerebellar ataxia 2 (1); spinocerebellar ataxia 7 (1); spinocerebellar ataxia 17 (1); X-linked spinocerebellar ataxia 1 (1)
Evidence codes: IEA electronic annotation

Associated genes (1):
- HNT3 (DNA 5'-adenosine monophosphate hydrolase): implicated via orthology, IEA based on APTX (Hsa)

Further genes annotated to more specific terms (4):
PBP1, PMC1, SGF73, SPT15
